Organism: Sus scrofa
Source: Gene Ontology annotations
Aspect: molecular function
Evidence codes: IBA biological aspect of ancestor; IEA electronic annotation

Genes annotated directly (4):
- ARSG: enables, IEA; IBA
- ARSK: enables, IEA; IBA
- SULF1 (sulfatase 1): enables, IEA
- SULF2 (sulfatase 2): enables, IEA

Genes annotated directly: enables, IBA (7):
ARSA, GALNS, A0A287AUI6, LOC100624032, I3LRN8, A0A5G2QXL0, A0A287AGF2

GO term: arylsulfatase activity
Catalysis of the reaction: a phenol sulfate + H2O = a phenol + sulfate.
Identifier: GO:0004065
Synonyms: arylsulphatase activity
Parent terms: is a sulfuric ester hydrolase activity
